Organism: Homo sapiens
Source: Probes & Drugs

Targets (5):
- TGFBR1 (transforming growth factor beta receptor 1): inhibitor; biochemical pActivity 7.27; cellular pActivity 7.27
- RORC (RAR related orphan receptor C): biochemical pActivity 5.45
- ACVR1B (activin A receptor type 1B): biochemical pActivity 7.16
- MAPK14 (mitogen-activated protein kinase 14): biochemical pActivity 6.23
- RIPK2 (receptor interacting serine/threonine kinase 2): biochemical pActivity 6.16

Compound: SB-505124
